SNORD50A (Homo sapiens): relations recorded in curated interaction databases

SNORD50A interacts with ILF3 (BioGRID) [PMID 22751105]; RNA28S5 (IntAct) [PMID 27184079].